cell population proliferation
Danio rerio, Gene Ontology annotations

The multiplication or reproduction of cells, resulting in the expansion of a cell population.

Identifier: GO:0008283
Parent terms: is a cellular process
Child terms with annotated genes: growth plate cartilage chondrocyte proliferation (1); glial cell proliferation (1); muscle cell proliferation (14); osteoblast proliferation (1); common myeloid progenitor cell proliferation (2); chondrocyte proliferation (3); germ cell proliferation (1); germ-line cyst formation (1); epithelial cell proliferation (29); myoblast proliferation (1); neural precursor cell proliferation (20); leukocyte proliferation (2); stem cell proliferation (14); cell proliferation involved in kidney development (1)
Aspect: biological process
Evidence codes: IBA biological aspect of ancestor; IEA electronic annotation; IGI genetic interaction; IMP mutant phenotype; ISS sequence or structural similarity; TAS traceable author statement

Genes annotated directly (15):
- ankrd45 (ankyrin repeat domain 45): involved in, IMP PMID:31208154; IBA
- brat1 (BRCA1 associated ATM activator 1): involved in, IEA
- cdk9 (cyclin dependent kinase 9): acts upstream of or within, IMP PMID:27715402
- f2rl1.2 (F2R like trypsin receptor 1, tandem duplicate 2): acts upstream of or within negative effect, IGI with spint1a PMID:29301867; IMP PMID:29301867
- fgf16 (fibroblast growth factor 16): acts upstream of or within, IMP PMID:16815307
- fgf3 (fibroblast growth factor 3): acts upstream of or within, IMP PMID:30681411
- gja1b (gap junction protein alpha 1b): acts upstream of or within, IMP PMID:18406403; IMP (part of fin regeneration) PMID:18406403
- hoxb8a (homeobox B8a): acts upstream of or within, IMP PMID:24082091
- pola2 (polymerase (DNA directed), alpha 2): acts upstream of or within positive effect, IMP PMID:31786062
- ppdpfa (pancreatic progenitor cell differentiation and proliferation factor a): acts upstream of or within, IMP PMID:19067490
- setd3 (SET domain containing 3, actin histidine methyltransferase): involved in, TAS PMID:21307598
- shox (shox homeobox): acts upstream of or within, IMP PMID:28642734
- sox2 (SRY-box transcription factor 2): acts upstream of or within, IMP PMID:25150399
- stat3 (signal transducer and activator of transcription 3 (acute-phase response factor)): acts upstream of or within, IMP PMID:29690953
- thpo (thrombopoietin): involved in, IEA

Genes annotated directly: involved in, ISS (7):
melk naa60 rhbdf1a sack1d scrib usp13 uspl1

Further genes annotated to more specific terms (86):
- abcb6a (ATP binding cassette subfamily B member 6 (LAN blood group) a)
- ahctf1 (AT-hook containing transcription factor 1)
- alms1 (ALMS1 centrosome and basal body associated protein)
- amotl2a (angiomotin like 2a)
- angptl3 (angiopoietin like 3)
- arhgef7b (Rho guanine nucleotide exchange factor 7b)
- asxl1 (ASXL transcriptional regulator 1)
- cav1 (caveolin 1)
- cetn4 (centrin 4)
- csf1rb (colony stimulating factor 1 receptor, b)
- csf3a (colony stimulating factor 3 (granulocyte) a)
- cyp2r1 (cytochrome P450 family 2 subfamily R member 1)
- dazl (deleted in azoospermia like)
- dlg1a (discs large MAGUK scaffold protein 1a)
- dlg1b (discs large MAGUK scaffold protein 1b)
- dmrt1 (doublesex and mab-3 related transcription factor 1)
- ezrb (ezrin b)
- fgfr2 (fibroblast growth factor receptor 2)
- foxe1 (forkhead box E1)
- foxo1a (forkhead box O1 a)
- gas2l3 (growth arrest specific 2 like 3)
- gle1 (GLE1 RNA export mediator)
- hdac1 (histone deacetylase 1)
- heatr1 (HEAT repeat containing 1)
- her2 (hairy-related 2)
- hey2 (hes related family bHLH transcription factor with YRPW motif 2)
- ifi30a (IFI30 lysosomal thiol reductase a)
- il12rb1 (interleukin 12 receptor subunit beta 1)
- ism1 (isthmin 1)
- itgb8 (integrin subunit beta 8)
- kcng4b (potassium voltage-gated channel modifier subfamily G member 4b)
- kctd13 (potassium channel tetramerization domain containing 13)
- kdm6bb (lysine demethylase 6B b)
- klf1 (KLF transcription factor 1)
- lmo2 (LIM domain only 2 (rhombotin-like 1))
- loxl2a (lysyl oxidase like 2a)
- loxl2b (lysyl oxidase like 2b)
- mettl3 (methyltransferase like 3)
- mstnb (myostatin b)
- mustn1a (musculoskeletal, embryonic nuclear protein 1a)
- mustn1b (musculoskeletal, embryonic nuclear protein 1b)
- naa35 (N-alpha-acetyltransferase 35, NatC auxiliary subunit)
- ndrg4 (NDRG family member 4)
- nf1b (neurofibromin 1b)
- nkx2-5 (NK2 homeobox 5)
- nppa (natriuretic peptide A)
- nppb (natriuretic peptide B)
- npr1a (natriuretic peptide receptor 1a)
- npr2 (natriuretic peptide receptor 2)
- npr3 (natriuretic peptide receptor 3)
- nr2f1a (nuclear receptor subfamily 2, group F, member 1a)
- nrarpa (NOTCH regulated ankyrin repeat protein a)
- nrarpb (NOTCH regulated ankyrin repeat protein b)
- pard3ab (par-3 family cell polarity regulator alpha, b)
- prkci (protein kinase C, iota)
- ptena (phosphatase and tensin homolog A)
- rad51 (RAD51 recombinase)
- sema3d (sema domain, immunoglobulin domain (Ig), short basic domain, secreted, (semaphorin) 3D)
- shha (sonic hedgehog signaling molecule a)
- si:ch211-40k21.9 (si:ch211-40k21.9)
- si:ch73-382f3.1 (si:ch73-382f3.1)
- slc30a1a (solute carrier family 30 member 1a)
- slc30a1b (solute carrier family 30 member 1b)
- slco2b1 (solute carrier organic anion transporter family, member 2B1)
- tbx20 (T-box transcription factor 20)
- tcf7 (transcription factor 7)
- tcf7l1a (transcription factor 7 like 1a)
- tcf7l1b (transcription factor 7 like 1b)
- tcf7l2 (transcription factor 7 like 2)
- tek (TEK tyrosine kinase, endothelial)
- tet2 (tet methylcytosine dioxygenase 2)
- tfec (transcription factor EC)
- vdra (vitamin D receptor a)
- vegfaa (vascular endothelial growth factor Aa)
- vrk1 (VRK serine/threonine kinase 1)
- wls (Wnt ligand secretion mediator)
- wnt2 (wingless-type MMTV integration site family member 2)
- wnt8a (wingless-type MMTV integration site family, member 8a)
- yjefn3 (YjeF N-terminal domain containing 3)
- ythdf2 (YTH N6-methyladenosine RNA binding protein F2)
- zfyve9a (zinc finger, FYVE domain containing 9a)
- zgc:113364 (zgc:113364)
- zgc:158320 (zgc:158320)
- zgc:162255 (zgc:162255)
- zic4 (zic family member 4)
- znrf3 (zinc and ring finger 3)
